Disease: cervical dystonia
Species: Danio rerio
Database: Alliance of Genome Resources disease annotations
Description: A focal dystonia that is characterized by simultaneous contraction of the agonist and antagonist muscles that control the position of the head contracting during dystonic movement which causes the neck to involuntarily turn to the left, right, upwards, and/or downwards.
Identifier: DOID:0050840
Synonyms: intermittent torticollis; Psychogenic Torticollis; Spasmodic Torticollis; Torticollis; wryneck
Parent terms: is a focal dystonia
Evidence codes: IEA electronic annotation

Associated genes (5):
- mhc2d8.45b1 (major histocompatibility complex class II d8.45b1): implicated via orthology, IEA based on HLA-DQB1 (Hsa)
- mhc2dab (major histocompatibility complex class II DAB gene): implicated via orthology, IEA based on HLA-DQB1 (Hsa)
- mhc2dbb (major histocompatibility complex class II DBB gene): implicated via orthology, IEA based on HLA-DQB1 (Hsa)
- mhc2dcb (major histocompatibility complex class II DCB gene): implicated via orthology, IEA based on HLA-DQB1 (Hsa)
- mhc2dgb (major histocompatibility complex class II DGB gene): implicated via orthology, IEA based on HLA-DQB1 (Hsa)
